GO term: hair follicle morphogenesis
Species: Bos taurus
Database: Gene Ontology annotations
Description: The process in which the anatomical structures of the hair follicle are generated and organized.
Identifier: GO:0031069
Parent terms: is a anatomical structure morphogenesis; is a hair cycle process; part of hair follicle development; part of epidermis morphogenesis
Aspect: biological process
Evidence codes: IBA biological aspect of ancestor; IEA electronic annotation; ISS sequence or structural similarity

Genes annotated directly (8):
- DSC1 (desmocollin 1): involved in, ISS
- RHBDF2 (rhomboid 5 homolog 2): involved in, IEA
- WNT10A (Wnt family member 10A): involved in, IEA
- KRT71 (keratin 71): involved in, ISS; IEA
- KRT28 (keratin 28): involved in, IBA
- KRT27 (keratin 27): involved in, IBA
- KRT17 (keratin 17): involved in, ISS
- KRT25 (keratin 25): involved in, IBA
